Organism: Macaca mulatta
Source: Gene Ontology annotations
Aspect: molecular function
Evidence codes: IEA electronic annotation; ISS sequence or structural similarity

Genes annotated directly (4):
- HMGB1 (high mobility group box 1): enables, ISS
- SAP30L (SAP30 like): enables, IEA
- HMGB2 (high mobility group box 2): enables, ISS
- PARP1 (poly(ADP-ribose) polymerase 1): enables, IEA

GO term: non-sequence-specific DNA binding, bending
The activity of binding selectively and non-covalently to DNA in a sequence-independent manner and distorting the original structure of DNA, typically a straight helix, into a bend, or increasing the bend if the original structure was intrinsically bent due to its sequence.
Identifier: GO:0044378
Synonyms: DNA bending involving non-sequence-specific DNA binding
Parent terms: is a DNA binding, bending
